Organism: Homo sapiens
Source: Harmonizome dataset DisGeNET Gene-Disease Associations
Set type: disease
Association: gene-disease associations curated from genetic association studies
Measurement: genetic association by data aggregation from genome-wide association and other genetic association studies

Genes (24):
CYP26B1, EFNA4, EFNB1, FGF9, FGFR1, FGFR2, FGFR3, FLNB, GDF6, HOXA11, IGF1, IGF1R, LRPAP1, MSX2, NELL1, NOG, PBX1, POR, RUNX2, SMAD6, TCF12, TGFB2, TWIST1, ZIC1

Gene set: Congenital Abnormal Synostosis
Link: https://www.disgenet.org/browser/0/1/0/C0039093
